Organism: Homo sapiens
Source: Probes & Drugs

Targets (9):
- ABL1 (ABL proto-oncogene 1, non-receptor tyrosine kinase): biochemical pActivity 4.67
- JAK2 (Janus kinase 2): biochemical pActivity 8.41
- TYK2 (tyrosine kinase 2): biochemical pActivity 8.54
- STAT3 (signal transducer and activator of transcription 3): cellular pActivity 6.79
- KDR (kinase insert domain receptor): biochemical pActivity 5.82
- JAK3 (Janus kinase 3): biochemical pActivity 7.16
- JAK1 (Janus kinase 1): biochemical pActivity 8.15
- AURKB (aurora kinase B): biochemical pActivity 6.36
- GSK3B (glycogen synthase kinase 3 beta): biochemical pActivity 4.3

Compound: JAK Inhibitor 31
